Absent thumb
Homo sapiens, Human Phenotype Ontology gene annotations

Absent thumb, i.e., the absence of both phalanges of a thumb and the associated soft tissues.

Identifier: HP:0009777
Synonyms: Absent thumbs; Aplasia of the thumb; Thumb aplasia
Parent terms: is a Finger aplasia; is a Aplasia/Hypoplasia of the thumb

Genes with this phenotype in their diseases (60):
- ADA2 (adenosine deaminase 2): Diamond-Blackfan anemia (ORPHA:124, occasional)
- CUL3 (cullin 3): neurodevelopmental disorder with or without autism or seizures (OMIM:619239, 1/1)
- DONSON (DNA replication fork stabilization factor DONSON): microcephaly-micromelia syndrome (OMIM:251230)
- ERCC4 (ERCC excision repair 4, endonuclease catalytic subunit): Fanconi anemia complementation group Q (OMIM:615272, 1/2)
- ESCO2 (establishment of sister chromatid cohesion N-acetyltransferase 2): Roberts-SC phocomelia syndrome (OMIM:268300, 4/7)
- FAAP100 (FA core complex associated protein 100): Fanconi anemia complementation group X (OMIM:621258, 3/3)
- FANCA (FA complementation group A): Fanconi anemia complementation group A (OMIM:227650)
- FANCB (FA complementation group B): Fanconi anemia complementation group B (OMIM:300514, 5/6)
- FANCC (FA complementation group C): Fanconi anemia complementation group C (OMIM:227645, 2/4)
- FANCD2 (FA complementation group D2): Fanconi anemia complementation group D2 (OMIM:227646, 3/29)
- FANCE (FA complementation group E): Fanconi anemia complementation group E (OMIM:600901)
- FANCF (FA complementation group F): Fanconi anemia complementation group F (OMIM:603467, 1/3)
- FANCI (FA complementation group I): Fanconi anemia complementation group I (OMIM:609053, 3/4)
- FANCL (FA complementation group L): Fanconi anemia complementation group L (OMIM:614083, 3/3)
- FGF10 (fibroblast growth factor 10): Lacrimoauriculodentodigital syndrome (ORPHA:2363, occasional)
- FGFR2 (fibroblast growth factor receptor 2): Lacrimoauriculodentodigital syndrome (ORPHA:2363, occasional)
- FGFR3 (fibroblast growth factor receptor 3): Lacrimoauriculodentodigital syndrome (ORPHA:2363, occasional)
- FIG4 (FIG4 phosphoinositide 5-phosphatase): Yunis-Varon syndrome (OMIM:216340, 12/12); Yunis-Varon syndrome (ORPHA:3472, frequent)
- GATA1 (GATA binding protein 1): Diamond-Blackfan anemia (ORPHA:124, occasional)
- HEATR3 (HEAT repeat containing 3): Diamond-Blackfan anemia (ORPHA:124, occasional)
- LEF1 (lymphoid enhancer binding factor 1): Ectodermal dysplasia 17 with or without limb malformations (OMIM:621224, 1/12)
- PALB2 (partner and localizer of BRCA2): Fanconi anemia complementation group N (OMIM:610832, 1/1)
- PSMD12 (proteasome 26S subunit, non-ATPase 12): Stankiewicz-Isidor syndrome (OMIM:617516, 1/4)
- RAD51 (RAD51 recombinase): Fanconi anemia complementation group R (OMIM:617244, 1/1)
- RAD51C (RAD51 paralog C): Fanconi anemia complementation group O (OMIM:613390, 1/3)
- RECQL4 (RecQ like helicase 4): Baller-Gerold syndrome (OMIM:218600, 3/6); rapadilino syndrome (OMIM:266280)
- RFWD3 (ring finger and WD repeat domain 3): Fanconi anemia, complementation group W (OMIM:617784, 1/1)
- RIPK4 (receptor interacting serine/threonine kinase 4): Bartsocas-Papas syndrome (ORPHA:1234, frequent); Bartsocas-Papas syndrome 1 (OMIM:263650, 1/1)
- RPL11 (ribosomal protein L11): Diamond-Blackfan anemia (ORPHA:124, occasional)
- RPL15 (ribosomal protein L15): Diamond-Blackfan anemia (ORPHA:124, occasional)
- RPL17 (ribosomal protein L17): Diamond-Blackfan anemia 22 (OMIM:621262, 2/10)
- RPL18 (ribosomal protein L18): Diamond-Blackfan anemia (ORPHA:124, occasional)
- RPL26 (ribosomal protein L26): Diamond-Blackfan anemia 11 (OMIM:614900, 1/1); Diamond-Blackfan anemia (ORPHA:124, occasional)
- RPL27 (ribosomal protein L27): Diamond-Blackfan anemia (ORPHA:124, occasional)
- RPL31 (ribosomal protein L31): Diamond-Blackfan anemia (ORPHA:124, occasional)
- RPL35 (ribosomal protein L35): Diamond-Blackfan anemia (ORPHA:124, occasional)
- RPL35A (ribosomal protein L35a): Diamond-Blackfan anemia (ORPHA:124, occasional)
- RPL5 (ribosomal protein L5): Diamond-Blackfan anemia (ORPHA:124, occasional)
- RPL8 (ribosomal protein L8): Diamond-Blackfan anemia (ORPHA:124, occasional)
- RPL9 (ribosomal protein L9): Diamond-Blackfan anemia (ORPHA:124, occasional)
- RPS10 (ribosomal protein S10): Diamond-Blackfan anemia (ORPHA:124, occasional)
- RPS15A (ribosomal protein S15a): Diamond-Blackfan anemia (ORPHA:124, occasional)
- RPS17 (ribosomal protein S17): Diamond-Blackfan anemia (ORPHA:124, occasional)
- RPS19 (ribosomal protein S19): Diamond-Blackfan anemia 1 (OMIM:105650); Diamond-Blackfan anemia (ORPHA:124, occasional)
- RPS20 (ribosomal protein S20): Diamond-Blackfan anemia (ORPHA:124, occasional)
- RPS24 (ribosomal protein S24): Diamond-Blackfan anemia (ORPHA:124, occasional)
- RPS26 (ribosomal protein S26): Diamond-Blackfan anemia (ORPHA:124, occasional)
- RPS27 (ribosomal protein S27): Diamond-Blackfan anemia (ORPHA:124, occasional)
- RPS28 (ribosomal protein S28): Diamond-Blackfan anemia (ORPHA:124, occasional)
- RPS29 (ribosomal protein S29): Diamond-Blackfan anemia (ORPHA:124, occasional)
- RPS7 (ribosomal protein S7): Diamond-Blackfan anemia (ORPHA:124, occasional)
- RSPO2 (R-spondin 2): Humerofemoral Hypoplasia with Radiotibial Ray Deficiency (OMIM:618022, 3/4)
- SALL4 (spalt like transcription factor 4): IVIC syndrome (OMIM:147750, 8/26); Duane-radial ray syndrome (OMIM:607323)
- SF3B4 (splicing factor 3b subunit 4): Nager acrofacial dysostosis (OMIM:154400, 7/22)
- SLX4 (SLX4 structure-specific endonuclease subunit): Fanconi anemia complementation group P (OMIM:613951, occasional)
- SON (SON DNA and RNA binding protein): ZTTK syndrome (ORPHA:500150, occasional)
- TBX5 (T-box transcription factor 5): Holt-Oram syndrome (ORPHA:392, frequent); Holt-Oram syndrome (OMIM:142900, 59/186)
- TSR2 (TSR2 ribosome maturation factor): Diamond-Blackfan anemia (ORPHA:124, occasional)
- VAC14 (VAC14 component of PIKFYVE complex): Yunis-Varon syndrome (ORPHA:3472, frequent)
- XRCC2 (X-ray repair cross complementing 2): Fanconi anemia complementation group U (OMIM:617247, 1/1)

Genes in whose patients this phenotype was looked for and not seen (1):
- RBM8A (RNA binding motif protein 8A): thrombocytopenia-absent radius syndrome (OMIM:274000, 0/27)
